Curated Gene Ontology annotations of one organism
Evidence codes: EXP inferred from experiment

uroporphyrin-III C-methyltransferase activity (molecular function, GO:0004851)
- cobA (Uroporphyrinogen-III C-methyltransferase): enables, EXP PMID:1856165

Organism: Methanobacterium ivanovii
